Organism: Homo sapiens
Source: miEAA, GO Annotations indirect mature

microRNAs (10):
hsa-miR-214-5p, hsa-miR-335-5p, hsa-miR-4539, hsa-miR-4633-5p, hsa-miR-4680-5p, hsa-miR-532-5p, hsa-miR-618, hsa-miR-6514-3p, hsa-miR-6811-3p, hsa-miR-744-3p

microRNA set: T-helper 17 cell chemotaxis (GO:0035705)
